Structure: proventriculus inner layer primordium
Species: Drosophila melanogaster
Database: Alliance of Genome Resources curated wild-type expression
Description: A(n) primordium that develops into some embryonic proventriculus inner layer. It develops from some proventriculus inclusive primordium.
Identifier: FBbt:00018008
Parent terms: is a developing embryonic structure; is a primordium; is a anterior ectoderm derivative; part of stomodeum; part of late stomodeal invagination; part of proventriculus primordium

Genes expressed here (1):
- GstD1 (Glutathione S transferase D1): (embryonic stage 15, RNA in situ) PMID:10646799
